# asparagine-tRNA ligase activity

Organism: Caenorhabditis elegans
Source: Gene Ontology annotations
Aspect: molecular function
Evidence codes: IBA biological aspect of ancestor; IEA electronic annotation

Catalysis of the reaction: L-asparagine + ATP + tRNA(Asn) = AMP + Asn-tRNA(Asn) + diphosphate + 2 H+.

Genes annotated directly (2):
- nars-1 (Asparagine--tRNA ligase, cytoplasmic): enables, IEA; IBA
- nars-2 (Aminoacyl-transfer RNA synthetases class-II family profile domain-containing protein): enables, IBA

Identifier: GO:0004816
Synonyms: asparaginyl-tRNA synthetase activity
Parent terms: is a aminoacyl-tRNA ligase activity
